# lamellipodium organization (GO:0097581)

Organism: Homo sapiens
Source: miEAA, GO Annotations indirect mature

microRNAs (34):
- hsa-miR-1-3p
- hsa-miR-1178-3p
- hsa-miR-153-3p
- hsa-miR-185-5p
- hsa-miR-1908-5p
- hsa-miR-2467-5p
- hsa-miR-3163
- hsa-miR-338-5p
- hsa-miR-340-5p
- hsa-miR-34a-5p
- hsa-miR-3691-3p
- hsa-miR-382-5p
- hsa-miR-4317
- hsa-miR-448
- hsa-miR-4497
- hsa-miR-4666a-3p
- hsa-miR-4706
- hsa-miR-4740-3p
- hsa-miR-4749-5p
- hsa-miR-4768-3p
- hsa-miR-495-5p
- hsa-miR-542-3p
- hsa-miR-548aa
- hsa-miR-548ap-3p
- hsa-miR-548as-3p
- hsa-miR-548at-3p
- hsa-miR-548ay-3p
- hsa-miR-548t-3p
- hsa-miR-663a
- hsa-miR-6787-5p
- hsa-miR-6847-3p
- hsa-miR-6890-3p
- hsa-miR-711
- hsa-miR-92a-3p
